# Macrophage, Subcutaneous adipose tissue

Organism: Mus musculus
Source: CellMarker 2.0
Tissue: Subcutaneous adipose tissue
Condition: normal

Marker genes (2):
- Adgre1 (adhesion G protein-coupled receptor E1): experiment (PMID 33707431)
- Lyz2 (lysozyme 2): experiment (PMID 33707431)

Cell Ontology: CL:0000235
Papers: Asc-1 regulates white versus beige adipocyte fate in a subcutaneous stromal cell population. Nature communications 2021 (PMID 33707431)
